Gene set: DMAP1
Species: Homo sapiens
Database: Harmonizome dataset Pathway Commons Protein-Protein Interactions
Description: DNA methyltransferase 1 associated protein 1. This gene encodes a subunit of several, distinct complexes involved in the repression or activation of transcription. The encoded protein can independently repress transcription and is targeted to replication foci throughout S phase by interacting directly with the N-terminus of DNA methyltransferase 1. During late S phase, histone deacetylase 2 is added to this complex, providing a means to deacetylate histones in transcriptionally inactive heterochromatin following replication. The encoded protein is also a component of the nucleosome acetyltransferase of H4 complex and interacts with the transcriptional corepressor tumor susceptibility gene 101 and the pro-apoptotic death-associated protein 6, among others. Alternatively spliced transcript variants encoding the same protein have been described. [provided by RefSeq, Jul 2008] (NCBI Entrez Gene Database, 55929)
Link: http://www.ncbi.nlm.nih.gov/gene/55929
Set type: interacting protein
Association: protein-protein associations from low-throughput or high-throughput protein-protein interaction data
Measurement: association by data aggregation

Genes (781):
U2SURP, MED12, CHEK1, H2AZ1, POLR1C, MYH9, PKP3, GATAD2A, CWC15, RFC5, PRPF19, RPS13, RXRB, STAG2, LUC7L2, POLR3E, HNRNPK, MACF1, TUBGCP3, USP39, SNX12, CTNND1, EXOSC10, SMARCC1, PSMD11,
CDK9, DOCK5, SUPV3L1, PPP1CA, ACTB, EEFSEC, WIZ, COPB2, ETF1, USP7, PABPC1, TWF1, TNPO1, COPA, COPS5, RBM45, EPS8L2, RAD18, RBM4, GCN1, RFC2, XPO5, MATR3, TRAP1, IK,
PDLIM7, API5, CHAF1A, PPP4C, ARCN1, MAX, CPSF7, HNRNPR, SMARCA1, LRRC47, PRPF3, TUBA1C, TPR, RAE1, DHX8, PCF11, PAK4, CSK, SMARCD1, GNA14, CCT8, PARVB, APBB1IP, POLR1A, SNRPD3,
SHROOM3, HDAC1, CTTN, MPP2, BTAF1, ROCK2, CDK12, RGS6, NF1, PAXIP1, SRSF11, DAXX, NBN, SNRPA1, CCT7, MAP2K4, RPL22, PARP4, ANLN, MDN1, RPL13, PSTPIP2, RPS6KA4, HSPD1, BABAM1,
XPO6, SRSF7, PCNA, PLEC, NIPBL, PFKP, PRCC, DNM2, HNRNPA2B1, MTA2, RALY, MYO15B, NELFB, SCYL2, NCAPH, KTI12, THRAP3, SRSF2, SFPQ, KIF11, POLR2A, KANSL1, HDLBP, TUBA4A, LAS1L,
IQGAP1, CASTOR3P, TAOK1, RPL7A, HIRA, SUGT1, GTF3C3, WAPL, CARD10, FIP1L1, MAGEE2, MSH2, EBNA1BP2, STK24, SHOC2, SRP54, MYBBP1A, TAF15, KNL1, DDX19B, SRSF5, SF3B2, FYTTD1, INTS8, ANAPC2,
DENR, AFG2A, ACTL6A, BAZ1A, H2AC25, DEPDC7, SETX, PCBP1, GTF3C4, HNRNPA0, UPF2, PUM2, EXOC2, CPSF3, PABPN1, USO1, ACTG1, SRRM2, RBM7, SUMO2, DHX15, FAF1, NELFCD, RBM17, HSPB1,
H2AC4, EIF5B, DNM1L, BRD2, UNC45A, BZW2, DIAPH1, MORF4L1, EHMT1, AHNAK, IPO7, DOCK8, HNRNPD, ZBTB7C, RANBP2, IPO5, EIF3B, MAGED2, PRP4K, PDCD6IP, H4C6, NSF, MSH6, DNAJC13, MBD3,
SMARCE1, CDK1, DDX46, SMARCAD1, MVP, RPL23A, EPC1, TOX4, TMOD3, HUWE1, SF3B3, CHD1L, SND1, RING1, ARID1A, ARF4, CHD7, RPL4, EXOC4, HNRNPH1, WRNIP1, ARGLU1, CDC5L, INTS13, MAD1L1,
ILK, SNRPE, NACC1, TARDBP, TCP1, PLSCR4, RTCB, ATM, PSMD12, PELP1, DHX9, PSMC1, KMT2D, MELK, RSL1D1, HELLS, CHD8, THOC1, PCBP2, PPFIA1, TUBB1, PPME1, MED4, NSUN5, DDX19A,
PICALM, KPNA2, GTF3C2, ENAH, CDKN2AIP, CHD4, SCRIB, EIF4A2, PELO, SMARCA4, ZNF638, SPEN, DIAPH3, NCAPG, RAD50, CDC16, SEC31B, AP1B1, TOMM34, SMC4, MCM2, AURKB, SF3A3, RBM10, SRP19,
GNB3, EXOC5, EPB41L3, MRGBP, NR2C2, PSMC3, WDR5, HNRNPF, TMPO, CDC27, KHDRBS1, EIF3L, UBE2Q1, TRIP12, CTNNA1, STAG1, CLP1, FUS, HSPA5, SNAPC4, KIFBP, CSE1L, TUFM, PPP2CA, COPS6,
LENG9, BRD8, VIM, DTYMK, TRIP13, HIP1R, PUM1, GMPS, KAT5, RPL3, PKN2, PPM1D, SQSTM1, PCNT, PUF60, VPS36, SNRPA, NR2F2, NFIC, SRP72, ADNP, DDX1, NFRKB, UPF1, CCT4,
BRD7, NAT10, YWHAE, BRIX1, POLD1, CKAP5, LDLRAP1, ORC2, INTS6, POGZ, SEH1L, SRSF1, CDC23, CCT3, MAP2K7, EIF4A1, NCAPD2, KIF21A, BCLAF1, GAPDH, RPL24, PHGDH, GTPBP1, H2AC6, DYNC1LI2,
VASP, PFKM, RBBP4, CPSF2, CDC20, KPNB1, PTBP1, RPL31, AURKA, SEPTIN9, PARP1, CAND1, NUDC, ACTR1A, BRCA1, UBE2S, HSP90AA1, YEATS4, FHOD1, U2AF2, TCF3, HBS1L, MORF4L2, KIF2C, UBN1,
EIF3E, EHD1, FEN1, PTBP3, KIF4A, NDC80, BUB3, ELF2, MAP2K3, EXOC3, RPS19, H2AC1, TANC2, YY1, PTBP2, GEMIN4, COPS3, DDB1, CPSF4, SMC2, XRN2, RANGAP1, FANCD2, AP3B1, DDX39A,
RPS18, RPL12, ZNF326, MLH1, DNMT1, ACIN1, XRCC4, NUCLEOLIN, HNRNPM, HSPA6, ING3, EAF1, SART1, EPC2, RIOK1, SRP68, RPL36, ANXA7, CLASP1, SEC24C, CCNB1, RUVBL2, EXOSC6, SEC23B, TSG101,
SUPT16H, TNFAIP2, DNAJA1, SNW1, NFKB2, H2AX, UBE2N, SNX2, TIAL1, RNF17, NCOR1, ARAP1, CAPG, PSMC5, ATR, H2AC14, VRK1, NUF2, UBL4A, FUBP1, SMARCA2, EPPK1, RFC4, ZC3HC1, DCTN1,
YTHDC2, LMNA, DDX17, HDAC2, STAB1, PRKAG1, UBA5, DDX23, EXOC7, KDM1A, BUB1B, SMARCA5, ILF2, SNRNP200, OLA1, NUP155, ZNHIT1, ACTR5, HSPA1L, XRCC5, BCAS2, DIDO1, TRIM21, ETV6, TAF5L,
TUBA3E, GTF3C5, TPX2, COPG1, EWSR1, RBM39, RFX1, MEAF6, THAP1, SRCAP, INTS12, ABCF3, RPLP0, ERCC1, RBM14, SIN3A, GTPBP4, SMCHD1, SF3B1, UBE2M, GSDME, CHERP, INO80B, DDX41, FANCI,
TAF1, DDX5, EIF3H, PRPF40A, EMD, PSMC2, H2AC20, SEC23A, SEPTIN7, SMC3, ARHGEF2, ABCF1, SF3B4, CSTF3, EIF3I, CNOT12, PARVA, TRMT1L, SPTAN1, DSP, SFI1, EIF4A3, RPS6KB2, ITPK1, DDX6,
SRSF3, CDK3, TUBB, EHD4, ANAPC7, IPO9, ILF3, TRIM28, ZCCHC8, HNF4A, PSMC6, HNRNPA3, NR2F6, VPS33B, HSP90AB1, PPP2CB, TRRAP, H2AC21, CLINT1, YLPM1, MRE11, ECT2, TFPT, MED12L, TBL1XR1,
AFG2B, USP10, CFDP1, VPS33A, SNRNP40, LRRC1, ATXN2L, H2AC7, EIF3G, TUBB4B, HIC2, NUP37, NUDT21, COPG2, EIF2B4, ACTR2, MSH3, TLN2, PRPF8, NUP107, BID, INO80, SHC1, CUL1, NOLC1,
TAF9, DYNC1LI1, DEK, UMPS, CNOT10, NUP93, DDX42, ELP1, NPM1, BZW1, RAD21, PWP1, MTA3, DOCK1, XRCC6, H2AC13, ARFGEF2, PRKDC, CCNT1, AKAP8, SF3A2, BUB1, POLR2E, LMO7, HSPA1B,
PNN, SYMPK, CDK2, PPP2R2D, RPS25, PSMD13, DDX21, TUBB3, ERVK-19, THOC2, ACTA1, EIF2D, PPP2R1A, GPS2, DRG1, H2AC19, MARK2, SMN2, PIK3R4, HNRNPA1, NCOR2, INO80E, EDC4, ERAL1, SNRPD1,
RBMX, SF3A1, TAF12, LIMS1, KPNA1, VPS72, DDX39B, INTS3, HSPA12A, ARHGEF1, RBBP5, RFC3, YBX3, CNOT3, EIF2S2, EIF2S3, EIF2S1, SMARCC2, AQR, TUBGCP4, SPTBN1, BRD4, PLRG1, HNRNPAB, CCT2,
NUP153, HTATSF1, FASN, TLN1, ELAVL1, METTL13, WRN, GSPT1, UCHL5, HSP90B1, BCL7C, RFX5, SREK1, RPS3, NIBAN2, BLM, DCTN2, CHD3, ARFIP1, RPL19, EP400, SRRM1, KIF27, PURA, PSMC4,
SUMO1, RNF130, COPB1, HNRNPC, PRPF6, DYNC1H1, UBC, CAPZA1, ATRX, H2AC12, URI1, SNRPB2, SMC1A, DPF2, CPNE3, U2AF1, RUVBL1, HECW2, RBBP7, ANXA11, GATAD2B, RAVER1, ACTR6, SNUPN, SKA3,
CNOT1, NAP1L1, MAP7, POLE, SMARCB1, SRSF6, CPSF1, RPS14, RPL8, ARF5, WDR33, WDR18, MAP2K2, LRRC40, MYC, GTF3C1, FERMT1, TUBG1, PLK1, CCT6A, TRUB1, GOLGB1, PSMD2, SNRNP70, PAK1,
LRWD1, EXOC1, HAUS7, ANAPC1, USP48, GTF2I, RBM15, NRG1, ACTR8, NONO, RIF1, MNAT1, HLTF, EFTUD2, RNF2, DDX3X, RCOR1, IMPDH2, DOCK2, HSPA8, G3BP2, CCT5, INO80C, PSMD1, MLKL,
GEMIN6, GULP1, DDX47, PSMD3, ING1, GNAS, SRSF4, EEF1A1, RACGAP1, PBRM1, PPP2R1B, RNF32-DT, STAT3, SENP3, SYNCRIP, CDC73, INTS1, MED16, ERCC6L, USP24, EIF4G2, TUBGCP2, HNRNPU, VPS51, SSUH2,
SCAF8, OXSR1, ORC3, MTREX, TTK, POLR3D
